Gene set: Retina (part 1 of 4)
Species: Homo sapiens
Database: Enrichr library Jensen TISSUES
Set type: genes or proteins expressed in a tissue or cell type
Resource: http://tissues.jensenlab.org/

Genes (11083):
61E3, A1BG, A1CF, A2M, A6NFM0, A8MVX7, AAAS, AACS, AADAT, AAK1, AAMDC, AAMP, AAR2, AARS1, AARS2, AASDHPPT, AASS, AATF, ABAT, ABCA1, ABCA10, ABCA13, ABCA2, ABCA3, ABCA4,
ABCA5, ABCA6, ABCA7, ABCA8, ABCA9, ABCB1, ABCB10, ABCB11, ABCB7, ABCB8, ABCB9, ABCC1, ABCC11, ABCC12, ABCC3, ABCC5, ABCD1, ABCD2, ABCD3, ABCE1, ABCF1, ABCF2, ABCF3, ABCG1, ABCG4,
ABHD10, ABHD11, ABHD12, ABHD14A-ACY1, ABHD14B, ABHD15, ABHD16A, ABHD17A, ABHD17B, ABHD17C, ABHD18, ABHD3, ABHD6, ABI1, ABI2, ABI3, ABI3BP, ABITRAM, ABL1, ABL2, ABLIM1, ABLIM2, ABLIM3, ABR, ABRACL,
ABRAXAS1, ABRAXAS2, ABT1, ABTB1, ABTB2, ABTB3, AC115618, AC120045, ACAA1, ACAA2, ACACA, ACACB, ACAD10, ACAD11, ACAD8, ACAD9, ACADL, ACADM, ACADS, ACADSB, ACADVL, ACAP2, ACAP3, ACAT1, ACAT2,
ACBD3, ACBD4, ACBD5, ACBD6, ACBD7, ACCSL, ACD, ACE, ACHE, ACIN1, ACKR3, ACLY, ACO1, ACO2, ACOT1, ACOT11, ACOT13, ACOT2, ACOT7, ACOT8, ACOT9, ACOX1, ACOX2, ACOX3, ACP1,
ACP2, ACP3, ACP5, ACSBG1, ACSF2, ACSF3, ACSL1, ACSL3, ACSL4, ACSL5, ACSL6, ACSS1, ACSS2, ACSS3, ACTA1, ACTA2, ACTB, ACTBL2, ACTC1, ACTG1, ACTG2, ACTL6A, ACTL6B, ACTL8, ACTN1,
ACTN2, ACTN4, ACTR10, ACTR1A, ACTR1B, ACTR2, ACTR3, ACTR3B, ACTR3C, ACTR5, ACTR6, ACTR8, ACVR1, ACVR1B, ACVR2A, ACY1, ACYP1, ACYP2, ADA, ADA2, ADAM10, ADAM12, ADAM17, ADAM19, ADAM22,
ADAM23, ADAM32, ADAM9, ADAMTS1, ADAMTS12, ADAMTS13, ADAMTS14, ADAMTS15, ADAMTS18, ADAMTS19, ADAMTS3, ADAMTSL3, ADAMTSL4, ADAR, ADARB1, ADAT3, ADCK1, ADCK2, ADCK5, ADCY1, ADCY10, ADCY2, ADCY3, ADCY5, ADCY6,
ADCY7, ADCY8, ADCY9, ADCYAP1R1, ADD1, ADD2, ADD3, ADGB, ADGRA2, ADGRA3, ADGRB1, ADGRB3, ADGRF3, ADGRF5, ADGRG1, ADGRG6, ADGRL1, ADGRL2, ADGRL3, ADGRV1, ADH1A, ADH1B, ADH4, ADH5, ADHFE1,
ADI1, ADIPOR1, ADIPOR2, ADIRF, ADISSP, ADK, ADM, ADNP, ADO, ADORA1, ADORA2A, ADPGK, ADPRH, ADPRS, ADRA2C, ADRB2, ADRM1, ADSL, ADSS1, ADSS2, AEBP1, AEBP2, AFAP1, AFAP1L2, AFDN,
AFF1, AFF3, AFF4, AFG1L, AFG2A, AFG2B, AFG3L2, AFM, AFTPH, AGA, AGAP1, AGAP2, AGAP3, AGBL1, AGBL3, AGFG1, AGFG2, AGGF1, AGK, AGL, AGO1, AGO2, AGO3, AGO4, AGPAT1,
AGPAT3, AGPAT4, AGPAT5, AGPS, AGR2, AGR3, AGRN, AGT, AGTPBP1, AGTRAP, AGXT2, AHCTF1, AHCY, AHCYL1, AHCYL2, AHNAK, AHNAK2, AHR, AHSA1, AHSA2P, AHSG, AIDA, AIF1, AIF1L, AIFM1,
AIFM2, AIG1, AIM2, AIMP1, AIMP2, AIP, AIPL1, AIRIM, AJM1, AK1, AK2, AK3, AK5, AK7, AK9, AKAP1, AKAP10, AKAP11, AKAP12, AKAP13, AKAP17A, AKAP6, AKAP7, AKAP8, AKAP8L,
AKAP9, AKIP1, AKIRIN1, AKIRIN2, AKR1A1, AKR1B1, AKR1B10, AKR1B15, AKR1C1, AKR1C2, AKR1C3, AKR1C4, AKR1C8, AKR1D1, AKR1E2, AKR7A2, AKR7A3, AKT1, AKT1S1, AKT2, AKT3, AKTIP, ALAD, ALAS1, ALB,
ALCAM, ALDH16A1, ALDH18A1, ALDH1A1, ALDH1A2, ALDH1A3, ALDH1B1, ALDH1L1, ALDH1L2, ALDH2, ALDH3A1, ALDH3A2, ALDH3B2, ALDH4A1, ALDH5A1, ALDH6A1, ALDH7A1, ALDH9A1, ALDOA, ALDOB, ALDOC, ALG1, ALG10, ALG10B, ALG13,
ALG14, ALG1L1P, ALG2, ALG3, ALG5, ALG8, ALG9, ALK, ALKBH1, ALKBH3, ALKBH4, ALKBH5, ALKBH7, ALKBH8, ALMS1, ALOX12B, ALOX5AP, ALPK1, ALPL, ALS2, ALS2CL, ALX1, ALX3, ALX4, ALYREF,
AMACR, AMBP, AMBRA1, AMD1, AMDHD2, AMER2, AMFR, AMH, AMIGO2, AMMECR1, AMN, AMN1, AMOT, AMOTL1, AMOTL2, AMPD1, AMPD2, AMPD3, AMPH, AMT, AMZ2, ANAPC1, ANAPC11, ANAPC13, ANAPC15,
ANAPC2, ANAPC4, ANAPC5, ANAPC7, ANG, ANGEL1, ANGEL2, ANK1, ANK2, ANK3, ANKAR, ANKEF1, ANKFY1, ANKH, ANKHD1, ANKIB1, ANKLE1, ANKLE2, ANKMY2, ANKRA2, ANKRD10, ANKRD12, ANKRD13A, ANKRD13C, ANKRD13D,
ANKRD16, ANKRD17, ANKRD18A, ANKRD2, ANKRD20A1, ANKRD20A2P, ANKRD20A4P, ANKRD24, ANKRD26, ANKRD27, ANKRD28, ANKRD29, ANKRD30A, ANKRD30B, ANKRD31, ANKRD33, ANKRD33B, ANKRD34A, ANKRD35, ANKRD36, ANKRD39, ANKRD42, ANKRD44, ANKRD45, ANKRD46,
ANKRD50, ANKRD52, ANKRD54, ANKRD7, ANKS1A, ANKS1B, ANKZF1, ANLN, ANO10, ANO2, ANO6, ANO8, ANP32A, ANP32B, ANP32D, ANP32E, ANTXR1, ANXA1, ANXA11, ANXA13, ANXA2, ANXA3, ANXA4, ANXA5, ANXA6,
ANXA7, ANXA8, ANXA8L1, AOC2, AOC3, AOPEP, AP1AR, AP1B1, AP1G1, AP1M1, AP1M2, AP1S1, AP1S2, AP1S3, AP2A1, AP2A2, AP2B1, AP2M1, AP2S1, AP3B1, AP3B2, AP3D1, AP3M1, AP3M2, AP3S1,
AP3S2, AP4E1, AP5M1, AP5S1, AP5Z1, APAF1, APBA1, APBA2, APBB1, APBB2, APC, APC2, APCS, APEH, APEX1, APH1A, API5, APIP, APLF, APLNR, APLP1, APLP2, APMAP, APOA1, APOA2,
APOA4, APOB, APOBEC2, APOBEC3C, APOBEC3D, APOBEC3F, APOBEC3G, APOC3, APOD, APOE, APOH, APOL1, APOL2, APOL3, APOL4, APOO, APOOL, APP, APPBP2, APPL1, APPL2, APRT, APTX, AQP1, AQP11,
AQP4, AQP7, AQR, ARAF, ARAP1, ARAP2, ARB2A, ARCN1, AREL1, ARF1, ARF3, ARF4, ARF5, ARF6, ARFGAP1, ARFGAP2, ARFGAP3, ARFGEF1, ARFGEF2, ARFGEF3, ARFIP1, ARFIP2, ARFRP1, ARG1, ARG2,
ARGLU1, ARHGAP1, ARHGAP10, ARHGAP12, ARHGAP17, ARHGAP18, ARHGAP21, ARHGAP22, ARHGAP23, ARHGAP25, ARHGAP26, ARHGAP29, ARHGAP32, ARHGAP33, ARHGAP35, ARHGAP39, ARHGAP4, ARHGAP42, ARHGAP44, ARHGAP45, ARHGAP5, ARHGDIA, ARHGDIB, ARHGDIG, ARHGEF1,
ARHGEF10L, ARHGEF11, ARHGEF12, ARHGEF15, ARHGEF16, ARHGEF17, ARHGEF18, ARHGEF2, ARHGEF25, ARHGEF26, ARHGEF28, ARHGEF3, ARHGEF37, ARHGEF39, ARHGEF4, ARHGEF40, ARHGEF6, ARHGEF7, ARHGEF9, ARID1A, ARID1B, ARID2, ARID3B, ARID4A, ARID4B,
ARID5A, ARID5B, ARIH1, ARIH2, ARK2C, ARK2N, ARL1, ARL11, ARL13A, ARL13B, ARL17B, ARL2, ARL2BP, ARL3, ARL4D, ARL5A, ARL5C, ARL6, ARL6IP1, ARL6IP4, ARL6IP5, ARL8A, ARL8B, ARMC1, ARMC10,
ARMC6, ARMC8, ARMC9, ARMCX1, ARMCX2, ARMCX3, ARMCX6, ARMH3, ARNT, ARNT2, ARPC1A, ARPC2, ARPC3, ARPC4, ARPC5, ARPC5L, ARPIN, ARPP19, ARR3, ARRB1, ARRB2, ARRDC1, ARRDC1-AS1, ARSA, ARSB,
ARSD, ARSG, ARSK, ARTN, ARV1, ARVCF, ARX, AS3MT, ASAH1, ASAP1, ASAP2, ASAP3, ASB13, ASB14, ASB18, ASB7, ASB8, ASCC3, ASCL1, ASF1A, ASH1L, ASH2L, ASIC2, ASIC4, ASL,
ASMTL, ASNS, ASPA, ASPH, ASPHD1, ASPM, ASPNAT, ASPSCR1, ASRGL1, ASS1, ASTN1, ASTN2, ASXL1, ASXL2, ATAD1, ATAD2, ATAD3A, ATAD3B, ATAD3C, ATAD5, ATAT1, ATCAY, ATE1, ATF1, ATF2,
ATF3, ATF4, ATF5, ATF7IP, ATG101, ATG12, ATG13, ATG14, ATG16L1, ATG2A, ATG2B, ATG3, ATG4B, ATG4C, ATG4D, ATG5, ATG7, ATG9A, ATIC, ATL1, ATL2, ATL3, ATM, ATMIN, ATN1,
ATOH1, ATOH8, ATOSA, ATOSB, ATOX1, ATP10B, ATP11A, ATP11B, ATP11C, ATP12A, ATP13A1, ATP13A2, ATP13A3, ATP13A4, ATP1A1, ATP1A1-AS1, ATP1A2, ATP1A3, ATP1A4, ATP1B1, ATP1B2, ATP1B3, ATP2A1, ATP2A2, ATP2A3,
ATP2B1, ATP2B2, ATP2B3, ATP2B4, ATP2C1, ATP2C2, ATP4A, ATP5F1A, ATP5F1B, ATP5F1C, ATP5F1D, ATP5F1E, ATP5F1EP2, ATP5IF1, ATP5MC1, ATP5MC2, ATP5MC3, ATP5ME, ATP5MF, ATP5MG, ATP5MJ, ATP5MK, ATP5PB, ATP5PD, ATP5PF,
ATP5PO, ATP6AP1, ATP6AP2, ATP6V0A1, ATP6V0A2, ATP6V0A4, ATP6V0B, ATP6V0C, ATP6V0D1, ATP6V0D2, ATP6V0E1, ATP6V0E2, ATP6V1A, ATP6V1B1, ATP6V1B2, ATP6V1C1, ATP6V1C2, ATP6V1D, ATP6V1E1, ATP6V1F, ATP6V1G1, ATP6V1G2, ATP6V1H, ATP7A, ATP8A1,
ATP8A2, ATP8B2, ATP8B4, ATP9A, ATP9B, ATPAF1, ATPAF2, ATR, ATRAID, ATRIP, ATRN, ATRNL1, ATRX, ATXN1, ATXN10, ATXN1L, ATXN2, ATXN2L, ATXN7, AUH, AUP1, AURKA, AURKAIP1, AUTS2, AVEN,
AVL9, AVPI1, AWAT1, AXDND1, AXL, AZGP1, AZI2, AZIN1, AZIN2, B1H0U8, B2M, B3GALNT1, B3GALT5-AS1, B3GAT1, B3GAT2, B3GAT3, B3GLCT, B3GNT1, B3GNT4, B3GNT6, B4DLE8, B4DUG6, B4DXX6, B4GALT1, B4GALT4,
B4GALT5, B9D1, B9D2, BAALC, BABAM1, BABAM2, BACE1, BAD, BAG1, BAG2, BAG3, BAG4, BAG5, BAG6, BAHD1, BAIAP2, BAMBI, BANF1, BANP, BAP1, BASP1, BAX, BAZ1B, BAZ2A, BAZ2B,
BBC3, BBLN, BBOF1, BBS1, BBS12, BBS2, BBS4, BBS5, BBS7, BBS9, BBX, BCAM, BCAN, BCAP29, BCAP31, BCAR1, BCAR3, BCAS1, BCAS2, BCAS3, BCAT1, BCAT2, BCCIP, BCHE, BCKDHA,
BCKDHB, BCKDK, BCL10, BCL11A, BCL2, BCL2L1, BCL2L13, BCL2L2, BCL3, BCL6, BCL7A, BCL7B, BCL7C, BCL9L, BCLAF1, BCO1, BCO2, BCOR, BCR, BCS1L, BDH1, BDH2, BDP1, BECN1, BEGAIN,
BEND5, BEND7, BEST1, BET1, BET1L, BEX1, BEX3, BEX4, BFAR, BFSP1, BFSP2, BGLAP, BGN, BHLHE22, BHLHE40, BHLHE41, BHMT2, BICD1, BICD2, BICRA, BID, BIN1, BIN2, BIN3, BIRC2,
BIRC3, BIRC6, BIVM, BKGD, BLCAP, BLK, BLMH, BLOC1S1, BLOC1S2, BLOC1S3, BLOC1S4, BLOC1S5, BLOC1S6, BLTP1, BLTP2, BLTP3A, BLTP3B, BLVRA, BLVRB, BLZF1, BMAL1, BMERB1, BMI1, BMP1, BMP2,
BMP2K, BMP4, BMP6, BMP7, BMS1, BNC2, BNIP1, BNIP2, BNIP3, BNIP3L, BOC, BOD1, BOD1L1, BOK, BOLA1, BOLA2, BOLA2B, BOLA3, BORCS5, BORCS6, BORCS7, BORCS8-MEF2B, BPGM, BPHL, BPI,
BPIFA3, BPIFB6, BPNT1, BPNT2, BPTF, BRAF, BRAP, BRAT1, BRCA1, BRCC3, BRD1, BRD2, BRD3, BRD4, BRD7, BRD8, BRD9, BRDT, BRF1, BRF2, BRI3, BRI3BP, BRIX1, BRMS1, BRMS1L,
BROX, BRPF1, BRPF3, BRSK1, BRSK2, BRWD1, BRWD3, BSCL2, BSDC1, BSG, BSN, BSPRY, BST2, BTAF1, BTBD1, BTBD10, BTBD16, BTBD2, BTBD3, BTBD6, BTBD8, BTC, BTD, BTF3, BTF3L4,
BTG1, BTG2, BTG3, BTK, BTN2A1, BTN2A2, BTN3A1, BTN3A2, BTN3A3, BTNL3, BTRC, BUB3, BUD23, BUD31, BYSL, BZW1, BZW2, C10orf62, C11orf24, C11ORF48, C11orf58, C11orf68, C12orf57, C12orf76, C14orf119,
C14orf132, C14orf39, C15orf40, C15orf61, C16orf78, C17orf75, C18orf32, C19orf12, C19orf25, C19orf47, C19orf53, C1D, C1GALT1, C1GALT1C1, C1orf115, C1orf122, C1orf167, C1orf174, C1orf198, C1orf226, C1orf35, C1orf50, C1orf52, C1orf56, C1orf87,
C1QA, C1QB, C1QBP, C1QC, C1QL1, C1QL2, C1QL3, C1QTNF3, C1QTNF6, C1QTNF9, C1R, C1RL, C1S, C2, C22orf39, C2CD2, C2CD2L, C2CD5, C2orf15, C2orf68, C2orf69, C2orf72, C2orf76, C2orf81, C3,
C3orf18, C3orf38, C4A, C4B, C4BPA, C4orf17, C5, C5orf15, C5orf22, C5orf24, C5orf34, C6, C6orf120, C6orf136, C6orf47, C6orf58, C6orf62, C7, C7orf25, C8A, C8G, C8orf33, C8orf34, C8orf58, C8orf82,
C9, C9orf78, C9orf85, CA1, CA11, CA13, CA14, CA2, CA3, CA4, CA5B, CA8, CAAP1, CAB39, CAB39L, CABIN1, CABLES1, CABLES2, CABP4, CABP5, CACNA1A, CACNA1D, CACNA1F, CACNA1G, CACNA2D1,
CACNA2D2, CACNA2D4, CACNB1, CACNB2, CACNB3, CACNB4, CACNG2, CACNG5, CACNG6, CACNG7, CACTIN, CACYBP, CAD, CADM1, CADM2, CADM3, CADM4, CADPS, CADPS2, CAGE1, CALB1, CALB2, CALCOCO1, CALCOCO2, CALD1,
CALHM5, CALM1, CALM2, CALM3, CALML3, CALML4, CALR, CALU, CAMK1, CAMK1D, CAMK2A, CAMK2D, CAMK2G, CAMK2N1, CAMK2N2, CAMK4, CAMKK1, CAMKK2, CAMKMT, CAMLG, CAMSAP1, CAMSAP2, CAMSAP3, CAMTA1, CAND1,
CAND2, CANT1, CANX, CAP1, CAP2, CAPG, CAPN1, CAPN12, CAPN2, CAPN5, CAPN6, CAPN7, CAPN8, CAPNS1, CAPRIN1, CAPRIN2, CAPS, CAPS2, CAPZA1, CAPZA2, CAPZB, CARD16, CARD19, CARD8, CARD9,
CARHSP1, CARM1, CARMIL1, CARMIL2, CARMIL3, CARNS1, CARS1, CARS2, CARTPT, CASC3, CASD1, CASK, CASKIN1, CASKIN2, CASP1, CASP14, CASP3, CASP6, CASP7, CASP8, CASP9, CASS4, CAST, CASTOR1, CASTOR2,
CASTOR3P, CASZ1, CAT, CATSPERZ, CAV1, CAV2, CAV3, CAVIN1, CAVIN2, CAVIN3, CBFB, CBL, CBLL1, CBLN4, CBR1, CBR3, CBR4, CBS, CBX1, CBX2, CBX3, CBX4, CBX5, CBX6, CBX7,
CBX8, CBY2, CC2D1A, CC2D1B, CC2D2A, CCAR1, CCAR2, CCDC110, CCDC117, CCDC12, CCDC120, CCDC124, CCDC127, CCDC13, CCDC134, CCDC136, CCDC138, CCDC148, CCDC149, CCDC150, CCDC154, CCDC157, CCDC158, CCDC159, CCDC170,
CCDC174, CCDC18, CCDC180, CCDC181, CCDC182, CCDC186, CCDC191, CCDC22, CCDC25, CCDC27, CCDC28A, CCDC28B, CCDC30, CCDC32, CCDC39, CCDC43, CCDC47, CCDC50, CCDC51, CCDC57, CCDC6, CCDC60, CCDC62, CCDC68, CCDC69,
CCDC70, CCDC71, CCDC73, CCDC8, CCDC81, CCDC82, CCDC83, CCDC85A, CCDC85B, CCDC85C, CCDC86, CCDC88A, CCDC88B, CCDC88C, CCDC9, CCDC90B, CCDC91, CCDC92, CCDC93, CCDC97, CCER1, CCL19, CCL2, CCL24, CCL27,
CCM2, CCN1, CCN2, CCN5, CCNB3, CCNC, CCND1, CCND2, CCND3, CCNDBP1, CCNG1, CCNG2, CCNH, CCNI, CCNK, CCNL1, CCNP, CCNT1, CCNT2, CCNY, CCP110, CCPG1, CCS, CCSAP, CCSER2,
CCT2, CCT3, CCT4, CCT5, CCT6A, CCT6B, CCT7, CCT8, CCZ1, CCZ1B, CD101, CD109, CD14, CD151, CD163, CD164, CD2, CD200, CD226, CD276, CD2AP, CD2BP2, CD40, CD44, CD46,
CD47, CD52, CD53, CD55, CD59, CD6, CD63, CD68, CD74, CD81, CD82, CD83, CD9, CD93, CD99, CD99L2, CDAN1, CDC123, CDC14B, CDC16, CDC20, CDC23, CDC27, CDC34, CDC37,
CDC37L1, CDC40, CDC42, CDC42BPA, CDC42BPB, CDC42BPG, CDC42EP1, CDC42EP4, CDC42SE2, CDC45, CDC50A, CDC50B, CDC5L, CDC7, CDC73, CDCA5, CDCA7L, CDH1, CDH10, CDH11, CDH12, CDH13, CDH19, CDH2, CDH20,
CDH23, CDH4, CDH5, CDH6, CDH7, CDH9, CDHR1, CDHR3, CDIPT, CDK10, CDK11A, CDK12, CDK13, CDK14, CDK15, CDK16, CDK17, CDK18, CDK2, CDK20, CDK2AP1, CDK2AP2, CDK4, CDK5, CDK5R1,
CDK5RAP1, CDK5RAP3, CDK6, CDK7, CDK9, CDKAL1, CDKL1, CDKL2, CDKL3, CDKL5, CDKN1A, CDKN1B, CDKN1C, CDKN2AIP, CDO1, CDR2, CDR2L, CDRT15, CDRT4, CDS1, CDS2, CDV3, CDYL, CEACAM19, CEACAM5,
CEBPB, CEBPD, CEBPE, CEBPG, CEBPZ, CECR2, CELF1, CELF2, CELF3, CELF4, CELF5, CELF6, CELSR2, CEMIP, CEMIP2, CEMP1, CEND1, CENPB, CENPBD1P, CENPE, CENPF, CENPH, CENPK, CENPL, CENPP,
CENPQ, CENPS-CORT, CENPV, CEP104, CEP120, CEP128, CEP131, CEP135, CEP15, CEP152, CEP162, CEP164, CEP170, CEP170B, CEP19, CEP192, CEP20, CEP250, CEP290, CEP295, CEP350, CEP41, CEP43, CEP44, CEP57,
CEP63, CEP68, CEP76, CEP78, CEP83, CEP85, CEP85L, CEP97, CERCAM, CERK, CERKL, CERS1, CERS2, CERS4, CERS5, CERS6, CERT1, CES1, CES2, CES4A, CETN1, CETN2, CETN3, CFAP20, CFAP20DC,
CFAP298, CFAP300, CFAP36, CFAP410, CFAP418, CFAP43, CFAP44, CFAP45, CFAP52, CFAP53, CFAP54, CFAP57, CFAP58, CFAP61, CFAP69, CFAP97D1, CFB, CFD, CFDP1, CFH, CFHR1, CFHR2, CFHR5, CFI, CFL1,
CFL2, CFTR, CGAS, CGGBP1, CGN, CGNL1, CH25H, CHAC2, CHADL, CHAMP1, CHCHD1, CHCHD2, CHCHD3, CHCHD4, CHCHD5, CHCHD6, CHCHD7, CHCT1, CHD1, CHD1L, CHD2, CHD3, CHD4, CHD5, CHD6,
CHD7, CHD8, CHD9, CHDH, CHERP, CHFR, CHGA, CHGB, CHI3L1, CHIC2, CHID1, CHKA, CHL1, CHLSN, CHM, CHML, CHMP1A, CHMP2A, CHMP2B, CHMP3, CHMP4A, CHMP4B, CHMP4C, CHMP5, CHMP6,
CHMP7, CHN1, CHN2, CHORDC1, CHP1, CHPF, CHPF2, CHPT1, CHRDL1, CHRM2, CHRM3, CHRNA3, CHRNA4, CHRNB2, CHRNE, CHST1, CHST14, CHST15, CHST2, CHST9, CHSY1, CHTF18, CHTOP, CHUK, CHURC1-FNTB,
CIAO1, CIAO2A, CIAO2B, CIAO3, CIAPIN1, CIB1, CIBAR1, CIBAR2, CIC, CIDEB, CIITA, CILK1, CIMIP2A, CIMIP2C, CINP, CIRBP, CIROZ, CISD1, CISD2, CISD3, CIT, CITED1, CITED2, CIZ1, CKAP4,
CKAP5, CKB, CKM, CKMT1A, CKMT1B, CKMT2, CKS2, CLASP1, CLASP2, CLASRP, CLCC1, CLCN3, CLCN4, CLCN5, CLCN6, CLCN7, CLDN12, CLDN15, CLDN3, CLDN4, CLDN5, CLDN6, CLDN9, CLDND1, CLEC16A,
CLEC18C, CLEC2B, CLEC2L, CLEC3B, CLEC4F, CLGN, CLIC1, CLIC2, CLIC3, CLIC4, CLIC5, CLIC6, CLINT1, CLIP1, CLIP2, CLIP3, CLIP4, CLK1, CLK2, CLK3, CLK4, CLMN, CLN5, CLN6, CLN8,
CLNK, CLNS1A, CLOCK, CLP1, CLPB, CLPP, CLPTM1, CLPTM1L, CLPX, CLSTN1, CLSTN2, CLSTN3, CLTA, CLTB, CLTC, CLTCL1, CLTRN, CLU, CLUH, CLUL1, CLVS1, CLVS2, CLYBL, CMAS, CMBL,
CMC1, CMC2, CMC4, CMIP, CMKLR2, CMPK1, CMPK2, CMSS1, CMTM3, CMTM4, CMTM5, CMTM6, CMTR1, CMTR2, CMYA5, CNBP, CNDP1, CNDP2, CNEP1R1, CNGA1, CNGA2, CNGA3, CNGB1, CNGB3, CNIH1,
CNIH4, CNKSR2, CNKSR3, CNN1, CNN2, CNN3, CNNM1, CNNM2, CNNM3, CNNM4, CNOT1, CNOT10, CNOT11, CNOT12, CNOT2, CNOT3, CNOT4, CNOT7, CNOT8, CNOT9, CNP, CNPPD1, CNPY2, CNPY3, CNPY4,
CNRIP1, CNST, CNTF, CNTFR, CNTLN, CNTN1, CNTN2, CNTN4, CNTN6, CNTNAP1, CNTNAP2, CNTNAP4, CNTNAP5, CNTRL, CNTROB, COA1, COA3, COA4, COA5, COA6, COA7, COASY, COBL, COBLL1, COG1,
COG2, COG3, COG4, COG5, COG6, COG7, COG8, COIL, COL11A2, COL14A1, COL15A1, COL16A1, COL18A1, COL1A1, COL1A2, COL23A1, COL24A1, COL27A1, COL28A1, COL2A1, COL3A1, COL4A1, COL4A2, COL4A3, COL4A4,
COL4A5, COL4A6, COL5A3, COL6A1, COL6A2, COL6A3, COL6A5, COL6A6, COL8A2, COL9A1, COL9A2, COL9A3, COLEC12, COLGALT1, COLGALT2, COMMD1, COMMD10, COMMD2, COMMD3, COMMD4, COMMD5, COMMD6, COMMD7, COMMD8, COMMD9,
COMP, COMT, COMTD1, COPA, COPB1, COPB2, COPE, COPG1, COPG2, COPRS, COPS2, COPS3, COPS4, COPS5, COPS6, COPS7A, COPS7B, COPS8, COPS9, COPZ1, COPZ2, COQ10B, COQ3, COQ5, COQ6,
COQ7, COQ8A, COQ8B, COQ9, CORO1A, CORO1B, CORO1C, CORO2A, CORO2B, CORO6, CORO7-PAM16, COTL1, COX11, COX14, COX15, COX17, COX19, COX20, COX4I1, COX5A, COX5B, COX6A1, COX6A1P2, COX6B1, COX6C,
COX7A1, COX7A2, COX7A2L, COX7B, COX7C, COX8A, COXFA4, COXFA4L2, COXFA4L3, CP, CPA2, CPA5, CPAP, CPD, CPE, CPEB2, CPEB3, CPEB4, CPLANE1, CPLX1, CPLX2, CPLX3, CPLX4, CPM, CPN2,
CPNE1, CPNE2, CPNE3, CPNE4, CPNE5, CPNE6, CPNE7, CPNE8, CPNE9, CPOX, CPPED1, CPQ, CPS1, CPSF1, CPSF2, CPSF3, CPSF4, CPSF6, CPSF7, CPT1A, CPT1B, CPT1C, CPT2, CPTP, CPVL,
CPXM1, CRABP1, CRABP2, CRACDL, CRADD, CRAT, CRB1, CRB2, CRBN, CRCP, CREB1, CREB3, CREB3L1, CREB3L2, CREB3L3, CREBBP, CREBL2, CREBRF, CREG1, CRELD1, CRELD2, CREM, CRIM1, CRIP1, CRIP2,
CRIPT, CRISPLD2, CRK, CRKL, CRLF3, CRLS1, CRMP1, CRNKL1, CROCC, CROT, CRP, CRPPA, CRTAC1, CRTC1, CRTC2, CRTC3, CRX, CRY1, CRY2, CRYAA, CRYAB, CRYBA1, CRYBA4, CRYBB1, CRYBB2,
CRYBB3, CRYBG3, CRYGA, CRYGB, CRYGC, CRYGD, CRYGS, CRYL1, CRYM, CRYZ, CRYZL1, CS, CSDC2, CSDE1, CSE1L, CSF1, CSF1R, CSGALNACT1, CSGALNACT2, CSK, CSMD3, CSN2, CSNK1A1, CSNK1A1L, CSNK1D,
CSNK1E, CSNK1G1, CSNK1G2, CSNK1G3, CSNK2A1, CSNK2A2, CSNK2B, CSPG4, CSPG5, CSPP1, CSRNP1, CSRP1, CSRP2, CST1, CST3, CSTA, CSTB, CSTF1, CSTF2, CSTF2T, CSTF3, CSTPP1, CTAGE1, CTAGE4, CTAGE8,
CTAGE9, CTBP1, CTBP2, CTCF, CTCFL, CTDNEP1, CTDP1, CTDSP1, CTDSP2, CTDSPL, CTDSPL2, CTF1, CTH, CTIF, CTNNA1, CTNNA2, CTNNA3, CTNNAL1, CTNNB1, CTNNBIP1, CTNNBL1, CTNND1, CTNND2, CTNS, CTPS1,
CTPS2, CTR9, CTSA, CTSB, CTSC, CTSD, CTSF, CTSH, CTSK, CTSL, CTSZ, CTTN, CTTNBP2, CTU1, CTU2, CUBN, CUEDC1, CUEDC2, CUL1, CUL2, CUL3, CUL4A, CUL4B, CUL5, CUL7,
CUL9, CUTA, CUTC, CUX1, CUX2, CWC22, CWC25, CWC27, CWF19L1, CWF19L2, CX3CL1, CX3CR1, CXADR, CXCL12, CXCL14, CXCL16, CXCR4, CXorf38, CXXC1, CXXC4, CXXC5, CYB561D1, CYB561D2, CYB5A, CYB5B,
CYB5R1, CYB5R2, CYB5R3, CYB5R5, CYBA, CYBB, CYBC1, CYBRD1, CYC1, CYCS, CYFIP1, CYFIP2, CYGB, CYLD, CYP1B1, CYP20A1, CYP27A1, CYP2A13, CYP2A7, CYP2C19, CYP2C9, CYP2D6, CYP2J2, CYP2U1, CYP2W1,
CYP46A1, CYP4F11, CYP4F12, CYP4F2, CYP4F22, CYP4F3, CYP4V2, CYP4X1, CYP51A1, CYP7B1, CYRIA, CYRIB, CYSLTR2, CYSTM1, CYTH1, CYTH2, CYTH3, CYTIP, CZIB, D2HGDH, D3DNK7, D6RB28, D6REZ9, DAAM1, DAAM2,
DAB1, DAB2, DAB2IP, DACH1, DACH2, DACT1, DAD1, DAG1, DAGLA, DAGLB, DALRD3, DAP, DAP3, DAPK1, DAPK2, DAPK3, DARS1, DARS2, DAW1, DAXX, DAZAP1, DAZAP2, DBI, DBN1, DBNDD2,
DBNL, DBP, DBR1, DBT, DCAF1, DCAF10, DCAF11, DCAF12L1, DCAF13, DCAF16, DCAF17, DCAF4L1, DCAF6, DCAF7, DCAF8, DCAF8L1, DCAKD, DCBLD1, DCC, DCD, DCDC2, DCHS1, DCK, DCLK1, DCLK2,
DCLK3, DCN, DCP1B, DCP2, DCPH1, DCPS, DCT, DCTD, DCTN1, DCTN2, DCTN3, DCTN4, DCTN5, DCTN6, DCTPP1, DCUN1D1, DCUN1D2, DCUN1D3, DCUN1D4, DCUN1D5, DCX, DCXR, DDA1, DDAH1, DDAH2,
DDB1, DDB2, DDC, DDHD1, DDHD2, DDI1, DDI2, DDIT3, DDIT4, DDOST, DDR1, DDR2, DDRGK1, DDT, DDTL, DDX1, DDX10, DDX11, DDX17, DDX18, DDX19A, DDX19B, DDX20, DDX21, DDX23,
DDX24, DDX25, DDX27, DDX28, DDX31, DDX39A, DDX39B, DDX3X, DDX3Y, DDX4, DDX41, DDX42, DDX43, DDX46, DDX47, DDX49, DDX5, DDX50, DDX51, DDX52, DDX53, DDX54, DDX55, DDX56, DDX59,
DDX6, DDX60, DDX60L, DECR1, DECR2, DEDD, DEF8, DEFA1, DEFA1B, DEFA3, DEGS1, DEK, DELE1, DENND10, DENND1A, DENND2B, DENND4A, DENND4B, DENND4C, DENND5A, DENND5B, DENR, DEPDC5, DEPP1, DERA,
DERL1, DERL2, DES, DESI1, DESI2, DET1, DEUP1, DEXI, DFFA, DFFB, DGAT1, DGAT2L6, DGCR2, DGCR6, DGCR6L, DGKA, DGKD, DGKE, DGKG, DGKH, DGKI, DGKQ, DGKZ, DGLUCY, DGUOK,
DHCR24, DHCR7, DHFR, DHODH, DHPS, DHRS1, DHRS11, DHRS13, DHRS3, DHRS4, DHRS4L2, DHRS7, DHRS7B, DHRSX, DHTKD1, DHX15, DHX16, DHX29, DHX30, DHX32, DHX34, DHX35, DHX36, DHX38, DHX40,
DHX57, DHX8, DHX9, DIABLO, DIAPH1, DIAPH2, DICER1, DIDO1, DIMT1, DIO1, DIO2, DIP2A, DIP2B, DIP2C, DIPK1B, DIPK2A, DIRAS1, DIRAS2, DIRAS3, DIRC1, DIS3, DIS3L2, DISC1, DIXDC1, DKC1,
DKK2, DKK3, DLAT, DLC1, DLD, DLG1, DLG2, DLG3, DLG4, DLG5, DLGAP1, DLGAP2, DLGAP3, DLGAP4, DLST, DMAC2, DMAC2L, DMAP1, DMBX1, DMD, DMGDH, DMKN, DMRTB1, DMRTC2, DMTN,
DMWD, DMXL1, DMXL2, DNA2, DNAAF1, DNAAF10, DNAAF11, DNAAF5, DNAAF9, DNAH1, DNAH10, DNAH11, DNAH12, DNAH14, DNAH17, DNAH2, DNAH5, DNAH6, DNAH8, DNAH9, DNAI2, DNAI3, DNAJA1, DNAJA2, DNAJA3,
DNAJA4, DNAJB1, DNAJB11, DNAJB12, DNAJB14, DNAJB2, DNAJB4, DNAJB5, DNAJB6, DNAJB7, DNAJB8, DNAJB9, DNAJC10, DNAJC11, DNAJC12, DNAJC13, DNAJC16, DNAJC17, DNAJC19, DNAJC2, DNAJC21, DNAJC24, DNAJC25, DNAJC25-GNG10, DNAJC27,
DNAJC3, DNAJC30, DNAJC4, DNAJC5, DNAJC6, DNAJC7, DNAJC8, DNAJC9, DNAL1, DNAL4, DNASE1, DNASE1L1, DNER, DNHD1, DNM1, DNM1L, DNM2, DNM3, DNMBP, DNMT1, DNMT3A, DNPEP, DNPH1, DNTTIP1, DNTTIP2,
DOCK1, DOCK10, DOCK11, DOCK3, DOCK4, DOCK5, DOCK6, DOCK7, DOCK8, DOCK9, DOHH, DOK1, DOK5, DOK6, DOLPP1, DOP1A, DOP1B, DPAGT1, DPCD, DPEP1, DPF1, DPF2, DPF3, DPH1, DPH2,
DPH5, DPM1, DPM3, DPP10, DPP6, DPP7, DPP8, DPP9, DPY19L1, DPY19L2, DPY19L3, DPY19L4, DPY30, DPYD, DPYS, DPYSL2, DPYSL3, DPYSL4, DPYSL5, DR1, DRAM2, DRAP1, DRC1, DRC2, DRC4,
DRC7, DRD4, DRG1, DRG2, DRGX, DROSHA, DRP2, DSC1, DSC2, DSCAM, DSCR4, DSE, DSEL, DSG1, DSN1, DSP, DSPP, DST, DSTN, DSTYK, DTD1, DTD2, DTL, DTNA, DTNB,
DTNBP1, DTX3, DTX3L, DTX4, DTYMK, DUOX1, DUOX2, DUS2, DUS3L, DUSP1, DUSP12, DUSP14, DUSP22, DUSP23, DUSP26, DUSP3, DUSP4, DUSP5, DUSP6, DUT, DVL1, DVL2, DVL3, DXO, DYDC1,
DYDC2, DYM, DYNC1H1, DYNC1I1, DYNC1I2, DYNC1LI1, DYNC1LI2, DYNC2H1, DYNC2I1, DYNC2I2, DYNC2LI1, DYNLL1, DYNLRB1, DYNLRB2, DYNLT1, DYNLT2, DYNLT2B, DYNLT3, DYRK1A, DYRK1B, DYSF, DZIP1, E2F4, E2F7, E7ENX8,
E7EQL1, E9PAM4, EAF1, EAPP, EARS2, EBAG9, EBNA1BP2, EBP, ECD, ECE1, ECE2, ECEL1, ECH1, ECHDC1, ECHDC2, ECHDC3, ECHS1, ECI1, ECI2, ECM2, ECPAS, ECRG4, ECSIT, EDC3, EDC4
